Organism: Canis lupus familiaris
Source: Gene Ontology annotations
Aspect: biological process
Evidence codes: IBA biological aspect of ancestor; IEA electronic annotation; ISS sequence or structural similarity

Genes annotated directly (2):
- CD34 (CD34 molecule): involved in, IEA; ISS
- TBC1D8B (TBC1 domain family member 8B): involved in, IBA; IEA

Genes annotated directly: involved in, IEA (5):
EDN1, EDNRA, JCHAIN, MCAM, MYO1E

GO term: glomerular filtration
The process in which plasma is filtered through the glomerular membrane which consists of capillary endothelial cells, the basement membrane, and epithelial cells. The glomerular filtrate is the same as plasma except it has no significant amount of protein.
Identifier: GO:0003094
Parent terms: is a renal filtration
